Set: mutsalpha complex
Species: Homo sapiens
Database: Harmonizome dataset COMPARTMENTS Text-mining Protein Localization Evidence Scores
Description: A heterodimer involved in the recognition and repair of base-base and small insertion/deletion mismatches. In human the complex consists of two subunits, MSH2 and MSH6. (Gene Ontology, GO_0032301)
Set type: cellular component
Association: protein-cellular component associations from automated text-mining of biomedical literature
Measurement: association by text-mining

Genes (42):
MSH2, MSH6, MLH1, MSH3, PMS2, EXO1, UNG, POLH, PCNA, MUTYH, AICDA, CHEK1, NUDT1, DNMT3B, RFC3, RFC5, RFC4, RFC1, HUS1, RFC2, OGG1, RAD9A, NRAS, MLH3, NOTO,
PMS1, KRAS, HMGB1, BRIP1, GH2, RAD23B, CLSPN, RAD50, HRAS, RAD17, DHFR, RING1, ATM, TOPBP1, TP53, APRT, CDA
